Organism: Homo sapiens
Source: Probes & Drugs

Targets (8):
- GAA (alpha glucosidase): biochemical pActivity 4.3
- ALDH1A1 (aldehyde dehydrogenase 1 family member A1): biochemical pActivity 4.65
- CACNA1B (calcium voltage-gated channel subunit alpha1 B): biochemical pActivity 5.42
- RTT109: biochemical pActivity 5.31
- FFP: biochemical pActivity 4.75
- APBA1 (amyloid beta precursor protein binding family A member 1): biochemical pActivity 5.42
- LMNA (lamin A/C): biochemical pActivity 6.8
- MAPT (microtubule associated protein tau): biochemical pActivity 4.4

Compound: PD148207
